Organism: Homo sapiens
Source: DSigDB
Evidence: ChEMBL activity

Targets (2):
- EHMT2 (euchromatic histone lysine methyltransferase 2): Potency 22387.2 nM
- KDM4E (lysine demethylase 4E): Potency 12589.3 nM

Compound: SKF 83959 hydrobromide
